dipeptide transport
Saccharomyces cerevisiae S288C, Gene Ontology annotations

The directed movement of a dipeptide, a combination of two amino acids by means of a peptide (-CO-NH-) link, into, out of or within a cell, or between cells, by means of some agent such as a transporter or pore.

Identifier: GO:0042938
Parent terms: is a oligopeptide transport
Child terms with annotated genes: dipeptide transmembrane transport (3)
Aspect: biological process
Evidence codes: IBA biological aspect of ancestor; IDA direct assay; IGI genetic interaction; IMP mutant phenotype

Genes annotated directly (3):
- DAL5 (allantoate permease): involved in, IMP PMID:16429164; IGI with PTR2 PMID:17693598; IMP PMID:17693598; IBA
- PTR2 (Ptr2p): involved in, IDA PMID:16096264
- SEO1 (putative permease SEO1): involved in, IGI with ECM38, MET17, DUG3 PMID:40288644
